Set: Conjunctivochalasis
Species: Homo sapiens
Database: Harmonizome dataset DISEASES Text-mining Gene-Disease Association Evidence Scores 2025
Set type: disease
Association: gene-disease associations from automated text-mining of biomedical literature
Measurement: association by text-mining

Genes (56):
- MMP9 (matrix metallopeptidase 9)
- MMP3 (matrix metallopeptidase 3)
- LACRT (lacritin)
- MMP1 (matrix metallopeptidase 1)
- MUC5AC (mucin 5AC, oligomeric mucus/gel-forming)
- LTF (lactotransferrin)
- LCN1 (lipocalin 1)
- SPRR1A (small proline rich protein 1A)
- BPIFA2 (BPI fold containing family A member 2)
- AKR1B15 (aldo-keto reductase family 1 member B15)
- IL1B (interleukin 1 beta)
- TIMP1 (TIMP metallopeptidase inhibitor 1)
- KRT24 (keratin 24)
- CA6 (carbonic anhydrase 6)
- AQP5 (aquaporin 5)
- IL6 (interleukin 6)
- TNFAIP6 (TNF alpha induced protein 6)
- DR1 (down-regulator of transcription 1)
- NGF (nerve growth factor)
- PIP (prolactin induced protein)
- MUC4 (mucin 4, cell surface associated)
- IL17A (interleukin 17A)
- CST4 (cystatin S)
- P2RY2 (purinergic receptor P2Y2)
- TIMP2 (TIMP metallopeptidase inhibitor 2)
- CXCL8 (C-X-C motif chemokine ligand 8)
- MUC16 (mucin 16, cell surface associated)
- SCGB1D1 (secretoglobin family 1D member 1)
- PTGER3 (prostaglandin E receptor 3)
- TNF (tumor necrosis factor)
- B3GLCT (beta 3-glucosyltransferase)
- SCGB2A1 (secretoglobin family 2A member 1)
- KRTDAP (keratinocyte differentiation associated protein)
- TAC1 (tachykinin precursor 1)
- PTX3 (pentraxin 3)
- PNLIPRP3 (pancreatic lipase related protein 3)
- CST2 (cystatin SA)
- SPRR1B (small proline rich protein 1B)
- IL1A (interleukin 1 alpha)
- MUC7 (mucin 7, secreted)
- S100A4 (S100 calcium binding protein A4)
- KRT12 (keratin 12)
- S100A11 (S100 calcium binding protein A11)
- TMA7 (translation machinery associated 7 homolog)
- IFNG (interferon gamma)
- PTGER4 (prostaglandin E receptor 4)
- ATP2A3 (ATPase sarcoplasmic/endoplasmic reticulum Ca2+ transporting 3)
- EGF (epidermal growth factor)
- RDH12 (retinol dehydrogenase 12)
- ASB5 (ankyrin repeat and SOCS box containing 5)
- PLAAT4 (phospholipase A and acyltransferase 4)
- PRDX5 (peroxiredoxin 5)
- SBSN (suprabasin)
- PRR4 (proline rich 4)
- LDHAL6B (lactate dehydrogenase A like 6B)
- OCLN (occludin)
